Organism: Homo sapiens
Source: Enrichr library Rummagene signatures
Set type: gene sets mined from supplementary tables of open-access papers
Resource: https://rummagene.com/

Labelled down (38):
CERS2, COX8A, CYB5R4, DCHS1, EIF1B, EPS15, FOXP4, HIP1, HSD17B11, KCNA2, KDM2B, KRTCAP2, LASP1, LSM3, LSR, MECP2, MLXIP, MTA2, NECTIN3, OAZ1, PHACTR4, PHTF2, PLCG2, PLCXD1, PPIA,
PPP2R5B, RHOA, RPS6KA3, SAMD4B, SIGIRR, SKP2, SLC37A4, SLC39A13, TCF3, TLNRD1, TMEM255A, ZDHHC20, ZDHHC3

Set: PMC5354678-oncotarget-08-10531-s008.xlsx-Chea Down PIK3Ca Altered T test-Unnamed 10
Study: PMC5354678
